Transcription factor: SMAD9 (SMAD family member 9)
Species: Homo sapiens
Database: ChEA3 tissue library, hematopoietic
Content: genes co-expressed with the factor in samples of this tissue

Co-expressed genes (300):
SYNPO2, PHYHIPL, HAND2, RGS5, NRCAM, STMN2, HMX1, MARCHF11, FAM167A, SLC18A3, ELAVL4, CH17-140K24.5, PHOX2A, MAB21L1, TRIM67, FAM163B, MAB21L2, MAP2, TAGLN3, CNTFR, NMNAT2, VIP, MYCN, NEFL, TBX3,
TFAP2B, ADAMTS19, DDC, SNAP91, C14orf132, CHRM2, SHC3, HRH3, INA, CLVS2, GAP43, CPLX2, TLX2, TH, PCDHA8, NEFM, PRPH, L1CAM, ADAMTS9, DCX, KIF5C, PHF21B, PCDHB6, GNAO1, HOXC5,
NSG2, GPR50, CHGA, SCG2, ODAM, ST8SIA2, CDK5R2, PLPPR5, GRIA2, LGR5, INSM2, SCRT2, MTUS1, JPH4, TPBGL, CELF3, PHOX2B, PCDHB4, PTN, MEX3A, PRSS12, CHST8, ANK2, TBX2, KIAA0408,
RP11-415I12.2, CSRNP3, SLITRK6, PCDHA12, FABP6, SYN2, RIMBP2, KIF21A, HOXC8, EML5, DPYSL4, LRRTM1, UNC5B, SRRM3, TUB, SFRP1, GNG4, VGF, IGSF9B, INSRR, GULP1, XKR7, ESRRG, HOXD9, OR5AO1P,
AC009336.19, RP11-656G20.1, ASCL1, NKAIN1, CNTN2, SCGN, ATP1A3, RIMS4, SLC6A15, FAIM2, MAP1B, SCRT1, CACNG7, DOK4, RBFOX2, DQX1, HOXD4, WI2-2221J1.1, SNAP25, PLPPR4, GREM1, PCDHA11, PCDHAC2, HOXC4, AC009014.3,
ATCAY, NACAD, CEND1, UCHL1, TCEAL7, TWIST1, MLLT11, PRELID1P2, CCND1, PFN2, HOXD3, FDCSP, KLHL13, CBLN1, PDZD4, DPYSL5, NSG1, SYT4, ADAM23, IGFBPL1, CHRNB2, SEMA6D, TBX20, RTL5, TUBB2B,
RASL11B, KCNC1, ISL1, AC023274.6, PCDHA2, CNTN1, GAL3ST3, PTPRN, FEV, ELAVL3, UNC5C, HOXD8, NES, DKK1, MARK1, CRMP1, ACTL6B, FERMT2, SOX11, VAX2, CPE, TMEM151B, RAI2, SCN3B, COL22A1,
KIF26B, TCAF1, RP3-403A15.5, CEP44, OLFM2, GRIN1, SCG5, NCAM1, POPDC3, GATA3, TMEM108, FAM163A, B4GALNT1, CRABP2, PROX1, RET, DPT, SEPTIN3, ADCYAP1R1, RP5-944M2.4, BMPR1A, RP11-703I16.2, RBP1, HR, PDIA2,
ENAH, SPATS1, CHRNA3, DGKI, RPS27P18, NETO2, SLC7A2, LRRC4B, UNC13A, EDNRA, KCNJ8, MXRA7, IL13RA2, TMEM198, SCG3, GREB1, SLIT3, GALNT13, CAMSAP2, PRSS3, NCKAP1, PCDHGC3, PCDHA14, FAM222A, AKAP6,
TRIL, ZNF536, FARP1, GPAM, IGFBP5, SYT1, CACNG4, ISLR2, PCDHGC4, TMEM178B, KCTD16, NALF1, AC006328.9, PCDHB10, SEZ6L2, LSAMP, RGS4, ABCD2, NPY2R, TACC2, GJC1, AC138647.1, AC023271.1, GPRIN1, XPR1,
CADM1, DNM1P48, TUBB3, TEAD1, KIAA1549, MYO1B, PGAP1, SLC7A14, MCC, SGCB, BCHE, ANTXR1, VANGL2, KCNQ2, TENM4, POPDC1, UNC5A, MAPK8IP2, PLEKHA6, RP11-674I16.2, ATP2B3, RP11-359E7.3, SNTB2, TMEM132A, STMN4,
NCS1, MACROH2A2, KIF3C, HS6ST3, MSANTD3-TMEFF1, TRAM1L1, TAFA5, NAV2, FEZ1, RP11-111N20.4, DNAJB5, DCHS1, MAPT, SCARF2, PCDHA10, C1QL4, HS3ST5, RNF112, PCDHB16, FP325331.1, FMN1, SSTR2, FBLIM1, CHGB, ETV4
